Organism: Saccharomyces cerevisiae S288C
Source: Saccharomyces Genome Database phenotype annotations

Genes whose perturbation gives this phenotype (57):
- NKP2 (Nkp2p): null, systematic mutation set PMID:19638689
- CIK1 (Cik1p): null, systematic mutation set PMID:19638689
- STE3 (Ste3p): null, systematic mutation set PMID:19638689
- SLA2 (Sla2p): null, systematic mutation set PMID:19638689
- SOD1 (superoxide dismutase SOD1): null, systematic mutation set PMID:19638689; null, systematic mutation set PMID:26994074
- MNN11 (alpha-1,6-mannosyltransferase): null, systematic mutation set PMID:19638689
- VMA21 (Vma21p): null, systematic mutation set PMID:19638689
- VMA2 (H(+)-transporting V1 sector ATPase subunit B): null, systematic mutation set PMID:26994074
- CHC1 (clathrin heavy chain): null, systematic mutation set PMID:19638689
- ANP1 (Anp1p): null, systematic mutation set PMID:19638689
- RPL23A (60S ribosomal protein uL14 RPL23A): null, systematic mutation set PMID:19638689
- YOR364W: null, systematic mutation set PMID:19638689
- BUB1 (protein kinase BUB1): null, systematic mutation set PMID:19638689
- SLA1 (cytoskeletal protein-binding protein SLA1): null, systematic mutation set PMID:19638689
- VMA6 (H(+)-transporting V0 sector ATPase subunit d): null, systematic mutation set PMID:19638689
- GIM5 (Gim5p): null, systematic mutation set PMID:19638689
- RPB4 (DNA-directed RNA polymerase II subunit RPB4): null, systematic mutation set PMID:19638689
- SPT7 (SAGA histone acetyltransferase complex subunit SPT7): null, systematic mutation set PMID:19638689
- ELO2 (fatty acid elongase ELO2): null, systematic mutation set PMID:19638689
- RSC2 (Rsc2p): null, systematic mutation set PMID:19638689
- SEC66 (Sec63 complex subunit SEC66): null, systematic mutation set PMID:19638689
- SVL3 (Svl3p): null, systematic mutation set PMID:19638689
- MOT2 (CCR4-NOT core ubiquitin-protein ligase subunit MOT2): null, systematic mutation set PMID:19638689
- VMA8 (H(+)-transporting V1 sector ATPase subunit D): null, systematic mutation set PMID:19638689
- VPS4 (AAA family ATPase VPS4): null, systematic mutation set PMID:19638689
- AIM23 (Aim23p): null, systematic mutation set PMID:19638689
- RAD27 (multifunctional nuclease RAD27): null, systematic mutation set PMID:19638689
- VPS25 (ESCRT-II subunit protein VPS25): null, systematic mutation set PMID:19638689
- TPD3 (protein phosphatase 2A structural subunit TPD3): null, systematic mutation set PMID:19638689
- RPB9 (DNA-directed RNA polymerase II core subunit RPB9): null, systematic mutation set PMID:19638689
- AFT1 (DNA-binding transcription factor AFT1): null, systematic mutation set PMID:19638689
- SWM1 (Swm1p): null, systematic mutation set PMID:19638689
- VMA3 (H(+)-transporting V0 sector ATPase subunit c): null, systematic mutation set PMID:26994074
- VPS16 (tethering complex subunit VPS16): null, systematic mutation set PMID:19638689
- VPH2 (Vph2p): null, systematic mutation set PMID:19638689
- ACF2 (endo-1,3(4)-beta-glucanase): null, systematic mutation set PMID:19638689
- PFK2 (6-phosphofructokinase subunit beta): null, systematic mutation set PMID:19638689
- SPC72 (gamma-tubulin complex subunit SPC72): null, systematic mutation set PMID:19638689
- ALG3 (dolichyl-P-Man:Man(5)GlcNAc(2)-PP-dolichol alpha-1,3-mannosyltransferase): null, systematic mutation set PMID:19638689
- CCS1 (copper chaperone CCS1): null, systematic mutation set PMID:19638689
- VAM3 (SNAP receptor VAM3): null, systematic mutation set PMID:19638689
- VPS65 (Dubious open reading frame; unlikely to encode a functional protein, based on available experimental and comparative sequence data; not conserved in closely related Saccharomyces species; 75% of ORF overlaps the verified gene SFH1; deletion causes a vacuolar protein sorting defect and blocks anaerobic growth): null, systematic mutation set PMID:19638689
- FLC1 (flavin adenine dinucleotide transporter): null, systematic mutation set PMID:19638689
- RPA12 (DNA-directed RNA polymerase I core subunit RPA12): null, systematic mutation set PMID:19638689
- SRV2 (adenylate cyclase-binding protein): null, systematic mutation set PMID:19638689
- MIC60 (Mic60p): null, systematic mutation set PMID:19638689
- MRPL19 (mitochondrial 54S ribosomal protein uL11m MRPL19): null, systematic mutation set PMID:19638689
- YOR331C: null, systematic mutation set PMID:19638689
- RTC4 (Rtc4p): null, systematic mutation set PMID:19638689
- YDJ1 (type I HSP40 co-chaperone YDJ1): null, systematic mutation set PMID:19638689
- FYV6 (Fyv6p): null, systematic mutation set PMID:19638689
- VPS1 (dynamin-like GTPase VPS1): null, systematic mutation set PMID:19638689
- ERG24 (delta(14)-sterol reductase): null, systematic mutation set PMID:19638689
- YME1 (i-AAA protease YME1): null, systematic mutation set PMID:19638689
- OCH1 (initiation-specific alpha-1,6-mannosyltransferase): null, systematic mutation set PMID:19638689
- AFT2 (Aft2p): null, systematic mutation set PMID:19638689
- SNF6 (Snf6p): null, systematic mutation set PMID:19638689

Phenotype: resistance to chemicals: decreased (methanol)
Parent terms: is a resistance to chemicals: decreased
